MP_ABNORMAL_ST_SEGMENT
Mus musculus, MSigDB 2026.2.Mm, Mammalian Phenotype Ontology

any anomaly in the ECG section between the end of the S wave (the J point) and the beginning of the T wave; it represents an electrically neutral area of the complex between ventricular depolarization (QRS complex) and repolarization (T wave)

Exact source: MP:0031731

Members (43):
Zfp395, Fsd2, Sh3tc1, Nadsyn1, Fbn2, Scarb1, Abcc9, Rwdd3, Gatm, Awat1, Nkx2-5, Klhl29, Vsig8, Gnb2, Ebf2, Vegfa, Btnl4, Atg5, Cap2, Nfic, Fnip1, Kcnip2, Wbp1l, Sorbs2, Ppp2r5c,
Laptm4a, Pitx3, Esrrg, Dnajc5b, Cbx1, Th, Pcdh18, Iah1, Nfat5, Rnf10, Igfbp3, Cldn19, Alpl, Flywch2, Tmem256, Kcnj8, Rrad, Carf
